increased brain iron level
Mus musculus, Mouse Genome Informatics, Mammalian Phenotype annotations of single-gene genotypes

increase in the amount of iron present in the brain tissue

Identifier: MP:0020365
Synonyms: elevated brain iron level
Parent terms: is a abnormal brain iron level; is a increased iron level

Genes whose perturbation gives this phenotype (3):
- Slc30a10 (solute carrier family 30, member 10): Slc30a10<tm1.1Sommu>/Slc30a10<tm1.1Sommu> PMID:28461334
- Ireb2 (iron responsive element binding protein 2): Ireb2<tm1Roua>/Ireb2<tm1Roua> PMID:11175792; Ireb2<tm1.1Eal>/Ireb2<tm1.1Eal> PMID:24896637
- Slc40a1 (solute carrier family 40 (iron-regulated transporter), member 1): Slc40a1<tm1.1Mmfe>/Slc40a1<tm1.1Mmfe> PMID:25100063
